Organism: Homo sapiens
Source: DisGeNET, all sources
Class: Neoplastic Process

Score below 0.1, mostly text-mined (12):
- EVPL (envoplakin)
- DSG3 (desmoglein 3)
- HLA-DRB1 (major histocompatibility complex, class II, DR beta 1)
- RBM45 (RNA binding motif protein 45)
- COL17A1 (collagen type XVII alpha 1 chain)
- DSG1 (desmoglein 1)
- DSG2 (desmoglein 2)
- HLA-C (major histocompatibility complex, class I, C)
- CXCL8 (C-X-C motif chemokine ligand 8)
- IL10 (interleukin 10)
- PPL (periplakin)
- A2ML1 (alpha-2-macroglobulin like 1)

Disease: Paraneoplastic pemphigus
UMLS: C1112570
